Organism: Homo sapiens
Source: ChEA3 tissue library, fibroblast
Content: genes co-expressed with the factor in samples of this tissue

Co-expressed genes (300):
PEX5, MINK1, KIF1C, CNOT12, GIGYF1, PBX2, TRAF7, EEF2, APP, TBC1D16, LZTS2, MEGF8, ARHGEF5, ATXN7L3, MTA1, TBC1D9B, NFE2L1, LLGL1, USF2, RAPGEF1, FKBP8, ZBTB7B, UNC119B, PRR12, ABL1,
SRC, MAN2B1, SREBF2, CHD3, SMG5, HIRA, NUCB1, RAB11FIP3, CDC42BPB, PLXNA1, USP19, ARHGEF11, DAB2IP, SYNGAP1, UPF1, BAHD1, DLST, WDTC1, FBXL19, ARHGEF34P, CSNK1G2, BAG6, GLYR1, OBSL1, ORMDL3,
MLLT1, ARAP1, ZNF282, ARHGEF25, BTBD2, ABCA2, BLTP2, STAT5B, ILRUN, INTS1, USP20, PTK7, APH1A, AKAP17A, SH3PXD2A, LAMB2, LRP1, CARM1, DGCR2, ZNF358, RAD23B, GRK2, DAG1, ZBTB12, DNAJB2,
MAZ, SCAP, USP35, OPLAH, TBKBP1, VAV2, NDST1, SBNO2, SH3GLB2, NACC1, NEURL4, PPP1R9B, LDB1, RP11-958N24.1, AP2A2, STRN4, DLG4, LAMP1, CMTM4, CLSTN1, MID1IP1, PLXNB1, PKD1P1, TMEM259, TMEM250,
ITM2C, PTPRU, GPR107, PLXND1, AP2A1, ZBTB47, ZSWIM8, GAA, CROCC, ASAP3, NELFB, UBTF, ZC3H7B, NOP9, LRP5, LONP1, PLEKHM2, ACIN1, SLC25A23, SELENON, HTT, DAPK1, PKN1, ADGRA2, GRAMD4,
ZNF512B, PRRC2A, ERBB2, LEMD2, SENP3, AARS1, SYMPK, CEP170B, MRC2, HSPG2, CTDSP2, RP11-1212A22.1, FBLN2, YAP1, AXIN1, NUMA1, DAAM2, ST6GALNAC6, WDR6, CIC, GANAB, SND1, WDR82, MKNK2, NBEAL2,
PTPA, SPINDOC, ABR, MGAT4B, NSMF, ANAPC2, INPPL1, ARHGEF2, TFE3, PIP4K2B, NLGN2, TMEM129, EXOC7, CTSZ, KDM2A, ERF, CBX7, ATP8B2, NOP53, ATRN, PLCB3, MAML1, ZFAND3, PRX, KDM5C,
TMEM63B, RBM15B, ULK1, ARHGEF18, SUPT6H, CLCN7, THBS2, HDAC5, ZNF592, PLXNB2, NHSL3, PKD1, MOGS, SNRNP70, RPL23AP42, CTIF, ZSWIM9, MTSS2, CMTR1, EPHX1, BCR, TTC7A, PDGFRB, ZBTB22, MGRN1,
RABL6, PTPRS, CNOT3, TBC1D2B, MAST2, KIFC2, RGP1, MAP2K2, CHTF8, LPCAT1, GCN1, GSK3A, DGKZ, KDM4A, CCAR2, TRIM28, PLCG1, SBF1, CD99L2, SCN4A, SLC35E2B, SH3PXD2B, ZNF646, SCAF1, UBXN6,
MAPKAPK2, PNPLA6, WDR81, STIM1, REPIN1, CENPB, ISY1-RAB43, IQSEC1, ZNF687, TMEM94, SLC38A10, GRINA, IFT140, PPP1R12C, HDAC7, RCC2, HNRNPL, SKI, SIK3, SCRIB, CASC3, CD81, SUPT5H, FAAH, ATP2A2,
UBE4B, COL16A1, SLC34A3, CLIP2, RAB15, RXRA, SLC6A6, KANK2, COPG2, ARHGAP35, CELSR3, EPHB4, GJA1, TCF3, SLC41A1, TCF20, EHBP1L1, SNX33, ADAMTS10, HNRNPUL2-BSCL2, MIB2, KIRREL1, DIRAS1, DCAF8, WIZ,
LYNX1, THRA, CAMSAP1, ADAMTS20, FKBP10, EVC, RP5-1187M17.10, ZNF598, SMARCD1, FYN, AXIN2, ZER1, ZDHHC5, TMEM240, KHNYN, SH2B1, MLLT6, TNRC18, SLC6A8, FGD1, PKD1P6, GAS1, ESYT2, PELP1, PGAP6

Transcription factor: FOXO4 (forkhead box O4)
